Tlx3 (T cell leukemia, homeobox 3)
Mus musculus, TFLink, small- and large-scale evidence

Targets (3):
Pou4f1 Ret Drgx
